Organism: Schizosaccharomyces pombe
Source: PomBase single-locus phenotype annotations

Genes whose perturbation gives this phenotype (153):
- nrm1: nrm1delta (deletion, cell growth assay) PMID:37787768
- set9: set9delta (deletion, cell growth assay) PMID:37787768; set9delta (deletion, cell growth assay) PMID:15550243
- frp1: frp1delta (deletion, cell growth assay) PMID:37787768
- SPOM_SPCC594.04C: SPCC594.04cdelta (deletion, cell growth assay) PMID:37787768
- nse5: nse5delta (deletion, cell growth assay) PMID:37787768
- mas5: mas5delta (deletion, cell growth assay) PMID:37787768
- tos4: tos4delta (deletion, cell growth assay) PMID:37787768
- ypa1: ypa1delta (deletion, cell growth assay) PMID:37787768
- rad26: rad26delta (deletion, cell growth assay) PMID:37787768
- SPOM_SPBC3H7.05C: acn1delta (deletion, cell growth assay) PMID:37787768
- cyp9: cyp9delta (deletion, cell growth assay) PMID:37787768
- rhp18: rhp18delta (deletion, cell growth assay) PMID:37787768
- rps1502: rps1502delta (deletion, cell growth assay) PMID:37787768
- med13: med13delta (deletion, cell growth assay) PMID:37787768
- ckk2 (calcium/calmodulin-dependent (CaMKK) protein kinase kinase Ckk2/Ppk34): ckk2delta (deletion, cell growth assay) PMID:37787768
- med18: med18delta (deletion, cell growth assay) PMID:37787768
- rps801: rps801delta (deletion, cell growth assay) PMID:37787768
- gsk31: gsk31delta (deletion, cell growth assay) PMID:37787768
- mak3: mak3delta (deletion, cell growth assay) PMID:37787768
- est1: est1delta (deletion, cell growth assay) PMID:37787768
- SPOM_SPBC56F2.05C: SPBC56F2.05cdelta (deletion, cell growth assay) PMID:37787768
- med1: med1delta (deletion, cell growth assay) PMID:37787768
- iec1: iec1delta (deletion, cell growth assay) PMID:37787768
- pof15 (F-box protein): pof15delta (deletion, cell growth assay) PMID:37787768
- pli1: pli1delta (deletion, cell growth assay) PMID:37787768
- gap1: gap1delta (deletion, cell growth assay) PMID:37787768
- SPOM_SPBC36.11: SPBC36.11delta (deletion, cell growth assay) PMID:37787768
- rpl1201: rpl1201delta (deletion, cell growth assay) PMID:37787768
- rps23: rps23delta (deletion, cell growth assay) PMID:37787768
- dre4: dre4delta (deletion, cell growth assay) PMID:37787768
- mrc1: mrc1delta (deletion, cell growth assay) PMID:15550243
- SPOM_SPBC557.02C: SPBC557.02cdelta (deletion, cell growth assay) PMID:37787768
- pub1: pub1delta (deletion, cell growth assay) PMID:37787768
- hus1: hus1delta (deletion, cell growth assay) PMID:37787768
- arf6: arf6delta (deletion, cell growth assay) PMID:37787768
- rpl3601: rpl3601delta (deletion, cell growth assay) PMID:37787768
- nrl1: nrl1delta (deletion, cell growth assay) PMID:37787768
- sil1: sil1delta (deletion, cell growth assay) PMID:37787768
- rad17: rad17delta (deletion, cell growth assay) PMID:37787768
- rpl3202: rpl3202delta (deletion, cell growth assay) PMID:37787768
- SPOM_SPAP8A3.07C: aro3delta (deletion, cell growth assay) PMID:37787768
- SPOM_SPAC27E2.11C: SPAC27E2.11cdelta (deletion, cell growth assay) PMID:37787768
- SPOM_SPCC18.17C: hsm3delta (deletion, cell growth assay) PMID:37787768
- sfr1: sfr1delta (deletion, cell growth assay) PMID:37787768
- pdk1 (serine/threonine protein kinase Ppk21/Pdk1): pdk1delta (deletion, cell growth assay) PMID:37787768
- ght5: ght5delta (deletion, cell growth assay) PMID:37787768
- puf1: puf1delta (deletion, cell growth assay) PMID:37787768
- hrr1: hrr1delta (deletion, cell growth assay) PMID:37787768
- mpr1: mpr1delta (deletion, cell growth assay) PMID:37787768
- ccs1: ccs1delta (deletion, cell growth assay) PMID:37787768
- rpl1002: rpl1002delta (deletion, cell growth assay) PMID:37787768
- dcd1: dcd1delta (deletion, cell growth assay) PMID:37787768
- qtr1: qtr1delta (deletion, cell growth assay) PMID:37787768
- sep1: sep1delta (deletion, cell growth assay) PMID:37787768
- duo1: duo1delta (deletion, cell growth assay) PMID:37787768
- dcn1: dcn1delta (deletion, cell growth assay) PMID:37787768
- rpl2802: rpl2802delta (deletion, cell growth assay) PMID:37787768
- prz1: prz1delta (deletion, cell growth assay) PMID:37787768
- crb2: crb2-T215A (amino_acid_mutation, Not assayed or wild type, cell growth assay) PMID:15550243; crb2delta (deletion, cell growth assay) PMID:37787768; crb2delta (deletion, cell growth assay) PMID:15550243
- rad1: rad1delta (deletion, cell growth assay) PMID:37787768
- ssu72: ssu72delta (deletion, cell growth assay) PMID:37787768
- rox3: rox3delta (deletion, cell growth assay) PMID:37787768
- sec28: sec28delta (deletion, cell growth assay) PMID:37787768
- uge1: uge1delta (deletion, cell growth assay) PMID:37787768
- ada2: ada2delta (deletion, cell growth assay) PMID:37787768
- pro2: pro2delta (deletion, cell growth assay) PMID:37787768
- pgl1: pgl1delta (deletion, cell growth assay) PMID:37787768
- sti1: sti1delta (deletion, cell growth assay) PMID:37787768
- exo1: exo1delta (deletion, cell growth assay) PMID:37787768
- cds1: cds1delta (deletion, cell growth assay) PMID:15550243
- ubx2: ubx2delta (deletion, cell growth assay) PMID:37787768
- rpp102: rpp102delta (deletion, cell growth assay) PMID:37787768
- rad50: rad50delta (deletion, cell growth assay) PMID:37787768
- rpl1702: rpl1702delta (deletion, cell growth assay) PMID:37787768
- SPOM_SPAC186.07C: SPAC186.07cdelta (deletion, cell growth assay) PMID:37787768
- rad3: rad3delta (deletion, cell growth assay) PMID:37787768; rad3delta (deletion, cell growth assay) PMID:15550243
- sur2: sur2delta (deletion, cell growth assay) PMID:37787768
- rpp101: rpp101delta (deletion, cell growth assay) PMID:37787768
- pfd2: pfd2delta (deletion, cell growth assay) PMID:37787768
- SPOM_SPBC12C2.01C: SPBC12C2.01cdelta (deletion, cell growth assay) PMID:37787768
- ctr4: ctr4delta (deletion, cell growth assay) PMID:37787768
- prf1: prf1delta (deletion, cell growth assay) PMID:37787768
- met16: met16delta (deletion, cell growth assay) PMID:37787768
- SPOM_SPBC17A3.05C: SPBC17A3.05cdelta (deletion, cell growth assay) PMID:37787768
- yox1: yox1delta (deletion, cell growth assay) PMID:37787768
- vip1: vip1delta (deletion, cell growth assay) PMID:37787768
- rad51: rad51delta (deletion, cell growth assay) PMID:37787768
- brc1: brc1delta (deletion, cell growth assay) PMID:37787768
- rad8: rad8delta (deletion, cell growth assay) PMID:37787768
- rpl2801: rpl2801delta (deletion, cell growth assay) PMID:37787768
- chk1: chk1delta (deletion, cell growth assay) PMID:37787768; chk1delta (deletion, cell growth assay) PMID:15550243
- tsr401: tsr401delta (deletion, cell growth assay) PMID:37787768
- hpz2: hpz2delta (deletion, cell growth assay) PMID:37787768
- mbx1: mbx1delta (deletion, cell growth assay) PMID:37787768
- pit1: pit1delta (deletion, cell growth assay) PMID:37787768
- rpl4301: rpl4301delta (deletion, cell growth assay) PMID:37787768
- pnk1: pnk1delta (deletion, cell growth assay) PMID:37787768
- phb2: phb2delta (deletion, cell growth assay) PMID:37787768
- mug8: mug8delta (deletion, cell growth assay) PMID:37787768
- SPOM_SPBC18E5.10: SPBC18E5.10delta (deletion, cell growth assay) PMID:37787768
- rpl2102: rpl2102delta (deletion, cell growth assay) PMID:37787768
- tea2: tea2delta (deletion, cell growth assay) PMID:37787768
- dsc1: dsc1delta (deletion, cell growth assay) PMID:37787768
- dhm2: dhm2delta (deletion, cell growth assay) PMID:37787768
- rpl3703: rpl3703delta (deletion, cell growth assay) PMID:37787768
- rad16: rad16delta (deletion, cell growth assay) PMID:37787768
- rps602 (40S ribosomal protein eS6): rps602delta (deletion, cell growth assay) PMID:37787768
- ime4: ime4delta (deletion, cell growth assay) PMID:37787768
- rad9: rad9delta (deletion, cell growth assay) PMID:37787768
- acl4: acl4delta (deletion, cell growth assay) PMID:37787768
- rep2 (transcriptional activator MBF subunit Rep2): rep2delta (deletion, cell growth assay) PMID:37787768
- mhf2: mhf2delta (deletion, cell growth assay) PMID:37787768
- pdp1: pdp1delta (deletion, cell growth assay) PMID:37787768
- ptc2: ptc2delta (deletion, cell growth assay) PMID:37787768
- nup60: nup60delta (deletion, cell growth assay) PMID:37787768
- brl2: brl2delta (deletion, cell growth assay) PMID:37787768
- rpp103: rpp103delta (deletion, cell growth assay) PMID:37787768
- swd22: swd22delta (deletion, cell growth assay) PMID:37787768
- siw14: siw14delta (deletion, cell growth assay) PMID:37787768
- myo52: myo52delta (deletion, cell growth assay) PMID:37787768
- kgd2: kgd2delta (deletion, cell growth assay) PMID:37787768
- cph1: cph1delta (deletion, cell growth assay) PMID:37787768
- toe1 (protein toe1): toe1delta (deletion, cell growth assay) PMID:37787768
- tip1: tip1delta (deletion, cell growth assay) PMID:37787768
- elf1 (AAA family ATPase Elf1): elf1delta (deletion, cell growth assay) PMID:37787768
- apn2: apn2delta (deletion, cell growth assay) PMID:37787768
- rps1701: rps1701delta (deletion, cell growth assay) PMID:37787768
- rps1201 (40S ribosomal protein eS12): rps1201delta (deletion, cell growth assay) PMID:37787768
- rpl2002 (60S ribosomal protein eL20): rpl2002delta (deletion, cell growth assay) PMID:37787768
- SPOM_SPBC1604.03C: SPBC1604.03cdelta (deletion, cell growth assay) PMID:37787768
- sfh1: sfh1-7 (amino_acid_mutation, Not assayed or wild type, cell growth assay) PMID:30155942; sfh1-13 (amino_acid_mutation, Not assayed or wild type, cell growth assay) PMID:30155942; sfh1-12 (amino_acid_mutation, Not assayed or wild type, cell growth assay) PMID:30155942
- mus7: mus7delta (deletion, cell growth assay) PMID:37787768
- caa1: caa1delta (deletion, cell growth assay) PMID:37787768
- dbl2: dbl2delta (deletion, cell growth assay) PMID:37787768
- SPOM_SPAC1F12.10C: SPAC1F12.10cdelta (deletion, cell growth assay) PMID:37787768
- hst4: hst4delta (deletion, cell growth assay) PMID:37787768
- syt22 (guanyl-nucleotide exchange factor): syt22delta (deletion, cell growth assay) PMID:37787768
- mrpl50: mrpl50delta (deletion, cell growth assay) PMID:37787768
- cox19: cox19delta (deletion, cell growth assay) PMID:37787768
- rad2: rad2delta (deletion, cell growth assay) PMID:37787768
- dsc3: dsc3delta (deletion, cell growth assay) PMID:37787768
- caf1: caf1delta (deletion, cell growth assay) PMID:37787768
- srs2: srs2delta (deletion, cell growth assay) PMID:37787768
- rpl2301: rpl2301delta (deletion, cell growth assay) PMID:37787768
- rdl1: rdl1delta (deletion, cell growth assay) PMID:37787768
- his1: his1delta (deletion, cell growth assay) PMID:37787768
- acb1: acb1delta (deletion, cell growth assay) PMID:37787768
- dad1 (DASH complex subunit Dad1): dad1delta (deletion, cell growth assay) PMID:37787768
- ppk18: ppk18delta (deletion, cell growth assay) PMID:37787768
- mhf1: mhf1delta (deletion, cell growth assay) PMID:37787768
- qcr8: qcr8delta (deletion, cell growth assay) PMID:37787768
- rpl2702: rpl2702delta (deletion, cell growth assay) PMID:37787768
- dsc4: dsc4delta (deletion, cell growth assay) PMID:37787768

Phenotype: sensitive to X-rays during vegetative growth
A cell phenotype observed in the vegetative growth phase of the life cycle in which cells show increased sensitivity to X-rays.
Identifier: FYPO:0009063
Synonyms: decreased vegetative cell population growth during cellular response to X rays; decreased vegetative cell population growth during cellular response to X-rays; sensitive to X rays during vegetative growth
Parent terms: is a sensitive to ionizing radiation during vegetative growth
